# male meiosis cytokinesis

Organism: Canis lupus familiaris
Source: Gene Ontology annotations
Aspect: biological process
Evidence codes: IBA biological aspect of ancestor; IEA electronic annotation

A cell cycle process that occurs as part of the male meiotic cell cycle and results in the division of the cytoplasm of a cell to produce two daughter cells.

Genes annotated directly (1):
- SHCBP1L (SHC binding and spindle associated 1 like): involved in, IBA; IEA

Identifier: GO:0007112
Synonyms: cytokinesis after male meiosis; cytokinesis involved in male meiotic cell cycle
Parent terms: is a meiotic cytokinesis; part of male meiotic nuclear division
